# oxaloacetate metabolic process

Organism: Schizosaccharomyces pombe
Source: Gene Ontology annotations
Aspect: biological process
Evidence codes: IBA biological aspect of ancestor; ISS sequence or structural similarity

The chemical reactions and pathways involving oxaloacetate, the anion of oxobutanedioic acid, an important intermediate in metabolism, especially as a component of the TCA cycle.

Genes annotated directly (2):
- oaa1 (acylpyruvase Oaa1): involved in, ISS
- SPOM_SPAC26A3.11 (mitochondrial omega-amidase): involved in, IBA

Identifier: GO:0006107
Synonyms: oxaloacetate metabolism
Parent terms: is a dicarboxylic acid metabolic process
